Set: kidney failure
Species: Homo sapiens
Database: Harmonizome dataset DISEASES Text-mining Gene-Disease Association Evidence Scores
Description: A kidney disease characterized by the failure of the kidneys to adequately filter waste products from the blood. (Human Disease Ontology, DOID_1074)
Set type: disease
Association: gene-disease associations from automated text-mining of biomedical literature
Measurement: association by text-mining

Genes (994):
PTH, ALB, ACE, FBXL20, REN, LRSAM1, CRH, POMC, EPO, B2M, CRP, INS, MB, CRHR1, NPPA, ALPL, ALPG, ALPP, CST3, AGXT, TF, CABIN1, CD79A, PKD1, IGF1,
LCN2, AVP, ANXA7, FGF23, TGFB1, FTH1, COL4A5, SOD2, FTL, UCN, TNNT2, UMOD, LYZ, F2, COL4A3, NPHS2, IL6, PKD1P6, EDN1, NPHP1, TNF, PIK3C2A, CAT, TTR, GPX5,
COL4A4, GPX4, GPX1, ST8SIA2, NPHS1, LEP, KNTC1, FN1, BGLAP, APOB, MPO, F3, CDKN2A, NOS3, VWF, GLA, CLCN5, CALCA, KL, APRT, AQP2, MYH9, DNAH8, MGAM, IL1B,
NPY, TNNI3, AHSG, MPV17, STX2, CASR, VDR, SERPINC1, GOT2, LPA, TRH, CRHR2, PDXP, ADAMTS13, AGT, RRBP1, LCAT, CCL2, UCN2, ICAM1, WT1, NPS, CD4, GAST, PRTN3,
CFH, NPHP4, GCG, SPP1, LRP2, GOT1, EDNRA, CD46, SLC22A12, MGP, HAVCR1, CLDN16, ADM, CRHBP, GNRH1, IGFBP3, EDA, APOL1, BMP7, GHRL, NPHP3, THBD, UTS2, PKD2, PTHLH,
SLC22A8, CD2AP, SST, HPR, PCNA, APOC3, HMOX1, KNG1, HP, PRL, SLC22A6, IGFBP1, APOA1, TNFRSF11B, CCN2, HLA-C, SERPINE1, LPL, ACTN4, AGTR1, PAX2, GHRH, DECR1, MTOR, CASP3,
CYGB, HNF1B, PLG, VCAM1, F8, FOS, CTNS, MTHFR, NR3C2, APOE, CFHR5, CYCS, GRHPR, DCLK3, PON1, CYP3A4, PPBP, MLX, ATP2C1, PIGA, CUBN, HBA2, STX1A, FGD1, NPPB,
HMGCR, UCN3, ATP12A, ATP4A, HAMP, INVS, MMD, ACP3, ADORA1, MEFV, IL2, GGT1, PF4, G6PD, PTGS2, PLAT, NR3C1, IGFBP2, PLA2G1B, C5AR1, AAAS, SELP, AQP1, SLC2A9, HPRT1,
C3, GSR, GHR, HLA-A, SAA1, CSN1S1, MARS1, IL18, ESPN, COG2, EPOR, TRPC6, GSTA1, ITGA2B, PKHD1, HBA1, ANXA5, PPIG, COL4A6, PTH1R, CNDP1, MME, SYNPO, APOA2, IL2RA,
CORT, GSTA3, IL10, GSTA2, APPL1, GSTA4, RANBP3, SERPINA7, TFRC, AQP11, BAX, ERAS, CD68, VEGFA, OCRL, CD34, IL1RN, SELE, SLC14A2, PER1, NPPC, CR1, TIMP1, ADIPOQ, IL1A,
ETV3, CFHR1, ALAD, DPP4, AKR1B1, DLL1, ELMO1, S100G, MMP2, AMBP, CCK, NTS, AKT1, FBXO32, UPK3A, ABO, GRP, BSND, INF2, F7, PROS1, CXCL8, MMP9, RBMS2, NOS2,
NEK8, TAC1, SMARCAL1, PER2, RLN3, RETN, PDYN, SLC12A1, SHD, PPARG, MLN, AQP3, TAP1, CDH1, APCS, GPX3, REG1A, CARD17P, CFD, TJP1, TKT, SMAD2, AGER, CLDN19, AVPR2,
DNTT, ILK, THY1, RNF34, VIP, GAL, MCTP2, CYP1A2, MMAA, CYP2B6, BDKRB2, ITGAM, NPR1, GUCY2C, SLC6A7, SERPINF2, GUSB, F5, TLR4, SCARB2, FGF1, UTS2R, SKOR1, ACE2, CR2,
AGTR2, CALM3, OR10T2, PLA2R1, GH1, SIX2, NBPF15, NLE1, CHGA, CFI, IQCB1, ALPI, SLCO4C1, PPARA, CALM2, FCF1, HIF1A, SPG7, PPT1, CALM1, NBPF9, IRX2-DT, GNAT3, ARHGEF12, CNDP2,
IFNA1, RUNX2, GNB3, OPTN, JUN, MC4R, STX1B, MET, DSTYK, CCR5, OR4F29, ROBO2, RNASEH2A, ADA, DBH, CP, F12, TALDO1, RBP4, CDH16, PRKRIP1, ECE1, SERPINA4, BCHE, ADCY2,
XDH, CPN1, TNFRSF1B, NID1, BTBD9, LIPC, FGF2, LMX1B, ALMS1, TSC2, HSPA4, HSD11B2, TH, SAA2, ELANE, TFPI, PIGN, HSP90AA1, FRMD3, IFNA2, GFER, SMAD3, HRH2, CSF2, GC,
PTGDS, TNFRSF1A, SERPINA6, CFB, MIB2, LAP3, KLK3, SDHD, SLCO1B1, PRODH, PARP1, TRIM37, PLCE1, CYP27B1, KCNJ1, CLCNKB, S100A4, COL1A2, BDKRB1, CFP, STK25, SCGB1A1, SRC, UBR5, PNOC,
SLC9A3, GHSR, FLCN, BMP2, TIMP2, IGFBP6, ZFAND2A, SREBF2, SPINK1, KRT84, KAT8, PYGM, GATM, EGOT, PYGB, SERPINB7, IFT88, SRY, CD19, DPEP1, ANG, PYGL, KLK1, SLC12A3, PCSK2,
PKM, ACTB, SGK1, THBS1, JAK2, PPY, EDN3, AQP7, IDH2, EYA1, SLC9A5, DGKE, CD44, ARF5, ADD1, SLC3A1, APOH, MCAM, LDHA, INSR, SLC6A17, SLC6A16, AQP6, SCG5, PDGFB,
ENO2, NCR3, ENPP1, APOA4, ANKS6, ACTG1, HORMAD2, GAPDH, GGT2P, MAP4K2, HBE1, CCR2, BCL2L1, ACKR5, PFKM, NT5E, ANGPT1, G6PC1, TNS2, IGFBP5, COX5A, UPK1A, IFT43, GSTM2, HAND1,
RBMS1, CARS1, SLC8A1, AMY2A, YME1L1, DDAH1, PAOX, STOM, LIG3, ALLC, GPI, TXNL4B, IFT140, SMOX, MAP2K5, TGM4, SARS1, TLR2, TP53, CFHR3, NCAM1, IL3, SLC5A4, CTH, HPSE2,
MAPK3, UTS2B, TBXAS1, CYP11B2, PROM1, C5, CD40LG, PGF, SALL1, GLO1, PRRC2A, APOC1, NAMPT, UCP2, EDN2, LAMB2, IGLV3-10, LDB3, MEN1, LCK, HCRT, PER3, SOCS2, PRKD3, TMEM245,
CLEC3B, ADCYAP1, KDR, FASLG, CSDE1, CYP2E1, ADO, GPANK1, PCLAF, TINAG, MLXIPL, ERI1, HTN3, HOXB7, OFD1, OR10K2, ANPEP, CYP2D7, SLC9A1, STAT3, SAMD4B, PPAN, CS, SLC39A8, CCR1,
EDNRB, KEL, XPO4, KIF3A, SLC7A7, CYP2C9, ANKS3, SLC13A4, GAS6, HLA-G, FOXP3, LRIG2, FBXO17, CYP2D6, SCAP, PKLR, SLC7A9, OR10R2, KRT7, PITX1, CELA1, HGD, SHROOM3, HIF1AN, ABCB1,
IBSP, OLR1, SLC22A2, AFP, PYY, NFE2L2, CXCL1, IDH1, PHF12, SUMF1, COG4, AADAC, LINS1, PRSS50, SLC9A2, CMA1, C1QTNF8, ATP6AP2, MDH2, ACOT13, MAFB, CLTRN, CD5, PIDD1, FASN,
UPK1B, WAPL, TSPO, TRIM63, GZF1, SCARB1, GLP1R, IGF2, LTF, CD14, PLOD1, RXFP3, PRSS58, C1QTNF9B, NOX4, MDH1, PRB3, CAMP, CNOT2, CETP, CD59, AOC3, PTGIR, LAMA5, SOX9,
HLA-DOB, FEV, GLS, WNT9B, HSPA1A, CRPPA, IGFBP7, F10, C4A, MMS19, DHX35, CASP9, CASP8, WIPF2, SELL, RAPGEF1, HNRNPLL, MEA1, INSL5, SDF4, IFI30, DCTN5, TBCA, MPIG6B, LIN7A,
MASP1, GET4, GZMB, APOC2, CX3CR1, NFKBIA, ARF1, HAND2, CPA6, HBEGF, OPRM1, PTGS1, KIRREL1, CYBA, ITPR1, OCLN, DDN, KMT2A, DAND5, CTSB, AHR, STK10, SP7, CPB2, SLC2A6,
SLK, HMBS, MSTN, MMUT, ZNF236, PNMT, CELA3B, LEPR, IGLV1-47, SOD3, PAM, GSS, GAN, PDPN, DDIT3, GPHB5, CD55, HLA-DRB1, AMACR, SLC9A9, GRK3, TMPO, SLC6A19, PGK1, SLC14A1,
ACTL7B, TMEM67, CA2, CLDN7, TPT1, CPT2, IAPP, PRF1, TFE3, MUC20, RAPGEF3, TPD52L1, PAH, FLT1, HSPG2, PGC, NEUROD1, SVOP, NAA50, CYP2C19, CXCL12, H1-10, ADRA1D, NOS1, PTDSS2,
SLC16A8, TBXA2R, CEP290, DUOX1, AHI1, AXL, NOVA2, EGFR, IGLL5, EMP1, GLB1, CLU, ANXA9, CREB1, MSC, HBB, MAPK8, SLC43A2, MBL2, CAST, FBN2, GP1BA, MAEA, RBM43, SLC17A1,
PPP6R2, HGS, IGLV3-9, ARL6IP5, SLC9C1, ZNF32, ATP5PF, GGCX, SLC34A2, DUOX2, SIGMAR1, CD63, NPNT, PID1, TPGS2, GGT7, VIM, ZNF266, RELT, SH3PXD2B, MICB, PTGES, BAG4, LARGE2, SERPINB9,
KCP, BIN2, CASKIN1, C5AR2, ELMO2, ITGB3, SCTR, MICA, BMAL2, ORC3, MYO7B, UNC13B, IL4I1, GON4L, ADK, IGSF5, MAP1LC3B, HSFX1, HSFX2, SDCCAG8, CHRD, SFI1, SOX12, AFF3, SCAMP3,
PITRM1, ACTL7A, F11, CCDC27, SP6, TMC8, ZBTB40, COQ8B, DEGS2, DNM1, SLC6A18, GNPTAB, SLC9A8, PRMT5, RAB26, CCN3, APOL3, MRC1, CFAP74, THTPA, SF3B3, SLC50A1, CEP135, HPX, CASP5,
WRAP73, RAB34, SLC9A6, MBD1, PDZRN3, SERPINB8, PPP1R1C, FJX1, SLC6A9, LPAR2, SLC6A5, SLC6A12, PAQR7, SMPDL3B, TRAF7, PTH2, EGF, CDH22, SLC7A2, FMN1, ANXA1, SEMA6D, HAS3, RGMA, SRRM1,
CXCL13, F2RL3, GSTT4, GSTT1, SLC12A5, ST3GAL2, RAP1B, TSPY1, PTH2R, WNT4, VPREB1, CNMD, COLEC11, SLC36A4, UBE2D4, DDX42, UBE2E1, EFL1, TMOD1, UBE2H, UBE2E3, ADA2, WDR1, FOXD3, STAT5B,
UBE2G2, PCMT1, NPSR1, ITPR3, HTR1A, TKFC, PRLH, SPO11, CLDN1, TMEM38A, PCTP, AOC2, MYO1E, TTC39A, SCARF1, C1QTNF1, DXO, COG1, ASPH, PTGIS, UBE2T, KLK4, FGFR1, ENPEP, UBE2A,
ALG13, MYH3, UBE2I, SHC2, SYP, C1QTNF9, WNT16, HDAC4, SLC13A3, GFRA3, COQ6, CNOT1, VPS11, NLRP3, UBE2Q2, IL19, TFCP2, IK, PCGF2, TNFRSF21, USF2, PACS1, IL18BP, FOLR1, SLC6A13,
PDSS1, UBC, DSTN, CCDC34, TNFRSF25, SDK1, RPS27A, AKR7A3, NLRP1, SORBS2, IL22, CD1C, RAB28, CEP104, ICMT, GP9, ACOT1, IGLV1-36, GREM2, MRPL49, DDAH2, HIF3A, NPY2R, COX6C, ITGA3,
RAI14, LDHAL6A, PARVA, GSTM1, CFHR2, PROC, UBE2L3, WNT6, HLA-B, SULT1A4, LMAN1, UBE2D2, KIF11, CALB1, CEBPZ, APOL2, LBP, CARTPT, TREH
